Organism: Mus musculus
Source: MSigDB 2026.2.Mm, Mammalian Phenotype Ontology

Members (11):
- Nfe2l2 (nuclear factor, erythroid derived 2, like 2)
- Pfas (phosphoribosylformylglycinamidine synthase (FGAR amidotransferase))
- Il12b (interleukin 12b)
- Ifng (interferon gamma)
- Dmp1 (dentin matrix protein 1)
- Tnf (tumor necrosis factor)
- Dspp (dentin sialophosphoprotein)
- Il4 (interleukin 4)
- Il10 (interleukin 10)
- Sh3bp2 (SH3-domain binding protein 2)
- Ibsp (integrin binding sialoprotein)

Gene list: MP_ALVEOLAR_PROCESS_ATROPHY
acquired diminution of the size of the alveolar process associated with wasting as from death and reabsorption of cells, diminished cellular proliferation, decreased cellular volume, pressure, ischemia, malnutrition, reduced function or malfunction, or hormonal changes
Exact source: MP:0030466
